GO term: DNA double-strand break processing
Species: Xenopus tropicalis
Database: Gene Ontology annotations
Description: The 5' to 3' exonucleolytic resection of the DNA at the site of the break to form a 3' single-strand DNA overhang.
Identifier: GO:0000729
Parent terms: is a DNA metabolic process; part of double-strand break repair
Child terms with annotated genes: meiotic DNA double-strand break processing (2); DNA double-strand break processing involved in repair via single-strand annealing (4)
Aspect: biological process
Evidence codes: IBA biological aspect of ancestor; ISS sequence or structural similarity

Genes annotated directly (1):
- smarcad1 (SNF2 related chromatin remodeling ATPase with DExD box 1): acts upstream of or within, ISS | involved in, IBA

Further genes annotated to more specific terms (6):
rnf138, spo11, helq, rbbp8, six6os1, rad52
